GO term: 5'-3' RNA helicase activity
Species: Rattus norvegicus
Database: Gene Ontology annotations
Description: Unwinding of an RNA helix in the 5' to 3' direction, driven by ATP hydrolysis.
Identifier: GO:0032574
Synonyms: 5' to 3' RNA helicase activity; ATP-dependent 5' to 3' RNA helicase activity; ATP-dependent 5'-3' RNA helicase activity
Parent terms: is a RNA helicase activity
Aspect: molecular function
Evidence codes: IEA electronic annotation; ISO sequence orthology; ISS sequence or structural similarity

Genes annotated directly (4):
- Ighmbp2 (immunoglobulin mu DNA binding protein 2): enables, IEA; ISS; ISO
- Mov10 (Mov10 RNA helicase): enables, IEA; ISO
- Mov10l1 (Mov10 like RNA helicase 1): enables, IEA; ISO
- Upf1 (UPF1, RNA helicase and ATPase): enables, IEA; ISO
